# transcription corepressor binding

Organism: Saccharomyces cerevisiae S288C
Source: Gene Ontology annotations
Aspect: molecular function
Evidence codes: IPI physical interaction

Binding to a transcription corepressor, a protein involved in negative regulation of transcription via protein-protein interactions with transcription factors and other proteins that negatively regulate transcription. Transcription corepressors do not bind DNA directly, but rather mediate protein-protein interactions between repressing transcription factors and the basal transcription machinery.

Genes annotated directly (1):
- FHL1 (Fhl1p): enables, IPI with CRF1 (has input CRF1) PMID:15620355

Identifier: GO:0001222
Parent terms: is a transcription coregulator binding
